Relations of Homo sapiens C20orf203 in curated interaction databases, through Pathway Commons

C20orf203 interacts with CNRIP1 (IntAct/BioGRID) [PMID 26186194, 28514442, 33961781]; POTEI (IntAct/BioGRID) [PMID 26186194, 28514442, 33961781].